Organism: Homo sapiens
Source: miEAA, miRBase Seed family mature

microRNAs (1):
- hsa-miR-4802-3p

microRNA set: ACAUGGA
